GO term: trichoblast differentiation
Species: Arabidopsis thaliana
Database: Gene Ontology annotations
Description: The process in which a relatively unspecialized cell acquires the specialized features of a trichoblast, a root epidermal cell that will give rise to a root hair.
Identifier: GO:0010054
Synonyms: trichoblast cell differentiation
Parent terms: is a root epidermal cell differentiation
Child terms with annotated genes: trichoblast maturation (139)
Aspect: biological process
Evidence codes: IMP mutant phenotype; TAS traceable author statement

Genes annotated directly (3):
- SOS4 (pfkB-like carbohydrate kinase family protein): acts upstream of or within, IMP PMID:12068103
- PRP3 (proline-rich protein 3): acts upstream of or within, TAS PMID:10712533
- LRX1 (leucine-rich repeat/extensin 1): acts upstream of or within, IMP PMID:11331608

Further genes annotated to more specific terms (139):
BHLH32 ACT1 AL6 DFB ANL2 ARAC5 AT2G42170 SHV2 TUBG1 RLP48 AT5G61350 AT2G42100 NRAMP2 ATCSLB05 TCTP TCL1 AT3G01730 RHS8 SHV3 BST1 AUX1 ACT12 RSL4 BIN2 CIPK13
TRY AT5G63220 DL3 AGD1 AtHB23 RRA1 ACT3 VLN4 CSLD2 HAM1 RSL2 AT3G43960 EXPA7 IBR1 AT4G17810 RHD4 GEM XEG113 AT2G01060 TOPP9 GN RSH2 RHD6 ROP2 HAM3
PME3 PIN3 KT1 RRA3 COW1 ROPGEF4 ROPGEF11 EMB3011 ACT7 RHS13 AT1G71410 ZFP5 DL1 RHL1 AT5G06270 XIG LRL3 VTI13 MYB66 ETC2 LRL2 AT1G24620 AT1G74800 AT3G57630 XIH
AT4G16444 MAP18 AT3G06440 PIN6 CYSC1 RSL1 P4H2 PI-4KBETA1 AT1G76880 PI-4KBETA2 MRH6 AT4G35987 ACT11 HB16 CPL3 AT2G41970 AT1G48550 AT1G01910 P4H13 ABCB4 ACT4 D6PK UBP14 XXT5 P4H5
EIN2 AT4G21060 GCP2 MRH2 HKL1 AT5G41950 AT3G11600 MYA2 RSH3 AT5G49680 AT3G56930 PEN3 RAC3 AT4G30260 ACT2 XIB AT5G51310 TOPP8 PIP2;4 IBR10 ETC1 CIPK18 RRA2 UTr7 MRH1
ACT8 TCL2 XIK MOP10 PID maMYB AT3G02242 HAM2 LRL1 RPN10 PIP5K3 AGP14 IBR3 AT2G18840
